Organism: Homo sapiens
Source: Harmonizome dataset GO Biological Process Annotations 2023
Set type: biological process
Association: gene-biological process associations from curated gene annotations
Measurement: association by literature curation

Genes (18):
CNOT8, DCP2, CNOT7, EXOSC8, EXOSC5, EXOSC3, SKIC3, DIS3, EXOSC4, EXOSC9, NT5C3B, POLR2G, EXOSC2, EXOSC7, DCPS, EXOSC6, CNOT6, DIS3L2

Set: nuclear-transcribed mRNA catabolic process, exonucleolytic
The chemical reactions and pathways resulting in the breakdown of the transcript body of a nuclear-transcribed mRNA that occurs when the ends are not protected by the 5'-cap or the 3'-poly(A) tail. (Gene Ontology, GO_0000291)
Link: http://amigo.geneontology.org/amigo/term/GO_0000291
